Organism: Homo sapiens
Source: ChEA3 tissue library, lung
Content: genes co-expressed with the factor in samples of this tissue

Co-expressed genes (300):
AC073465.1 HMGN2P21 RP11-52B19.1 RP11-290D2.5 MFAP1P1 RP11-388M20.7 HNRNPA1P45 UBE2V2P1 SLC25A51P2 ZNF501 RPL7AP3 RPS3AP30 NXF4 RP11-366M4.17 LSM6P2 RP11-328C8.2 HSPD1P16 AP000866.1 KRT18P34 CLCNKB EEF1E1-BLOC1S5 RP11-423E7.1 ZNF133 RP11-275F13.3 AC068134.10
RP11-883G10.1 SPATA3 AC105052.1 TPST1 CDC42P3 ZNF93 EIF1P2 RAB40AL PES1P2 GLT8D2 RP11-114G11.3 RP11-467L13.4 RPL7P35 ZNF561 TEX29 ATP5PBP1 RP1-186E20.1 AC068522.4 KRT18P28 AC006994.1 RP1-130L23.1 PCDHB14 AC009474.2 AADACL3 SMCO1
NTN3 KRT18P67 RP11-659G9.1 CLEC4C SDHDP1 RPS6P7 FXNP1 PIGHP1 ATP5PDP2 MTND3P25 MYO1H GPHB5 RP11-215A21.2 HMGB3P6 TRIM32 RP11-214K3.25 HMGB1P46 TMEM35A ZNF823 POGLUT2 RP11-550C4.4 CTB-79E8.3 SERPINC1 C19orf18 CXADRP3
RAB40A LRCH2 ZKSCAN7 ZNF887P PCDHGB5 SEPTIN11 DEPDC7 ZNF57 DSEL HNRNPA1P29 PPIAP32 AP000361.2 ARMCX2 BEX2 TSPYL3 PDZRN3 MAP1A NDUFC2 TIMM8A DDR2 RBFOX2 CALM2P4 CTD-2666L21.1 RP11-1109M24.14 CFAP144P1
PCDHGB3 CLRN1 RP11-606M12.1 OSTF1P1 GPX8 DRP2 CH17-333M13.1 MCC RPP40 PCDHGB4 RP11-80H5.5 RPL36AP43 SNAI2 BACE1 NTF3 RBP1 CHN1 LRRC17 ZNF69 HSPE1P2 PAMR1 AL132640.1 SLC17A7 RP11-170M17.2 DNAJB5
GALNT5 PCDHGA7 RPL30P4 RANBP6 MAGED4B IGSF5 CTD-2623N2.3 RP1-140K8.2 FBXL7 POPDC3 GPR176 ARMCX1 ZNF221 PCBP4 TTYH2 RP11-651P23.2 AC004967.7 VWCE FUCA2 ANGPTL2 SNRPD2P1 AL353662.1 MACO1 ZSCAN23 AC226119.4
RPS15P5 CTD-2006C1.10 LAYN RPL23AP55 PTK7 TCEAL7 PGPEP1L TMEM240 RTL8B RP11-466F5.6 HNRNPA1P4 GPSM1 RPL23AP61 TBC1D3P2 HOXA2 DORIP1 TMSB10P1 AC131263.1 AC139085.2 CLMP ANTXR2 ZNF736P1Y RP11-97F8.1 DEFB133 PRSS35
SACS AC027612.1 RP11-58A17.2 CNN3 RPS3P1 RPL29P12 RP11-585K6.2 FKBP7 AC080002.1 AC073072.1 BNIP3P17 RPL23AP17 HCFC2 TWSG1 AC007387.2 FRMD6 RP11-485M7.1 GPRASP2 TRAK2 FAP RP11-113K21.1 PLPPR4 TRMT112P1 AC066692.3 ESPNL
SPMIP11 EPG5 XRCC6P1 CEND1 ITIH1 GAPDHP54 DKK3 DBN1 ZNF20 ANXA6 NES RPL23AP15 PDE5A AC007325.1 SLC2A10 RP4-682C21.2 KIRREL1 GUSBP5 RP5-882O7.1 NCS1 RP11-390K5.1 RP11-738O11.13 RTL8C RP11-775L16.1 RASL11B
CLCNKA BBS10 GSTP1P1 SLC10A1 VASH2 AC079305.5 CTC-448F2.6 PCOLCE ZFTA MAP4K4 EFEMP2 FBN1 CIBAR1 ADGRA2 PTCHD3P2 OSBPL3 TBX3 OXCT2P1 ANO4 CEP57L1 DIRAS1 SCRN1 MS4A5 MYLK2 ATP5MGP3
SEMA6D RP5-1053E7.2 SGCB ADH5 TRAM2 CEP170 PCDH18 CPLANE2 RP11-382N13.3 TNFRSF10D ANKK1 INSC PARVA NTN5 NSRP1P1 UNC119 TBX5 RPL32P33 ZCCHC24 DACT1 GPR161 MRPL32 USP46 ECM1 TNFRSF19
POP1 MTX2 RP13-258O15.1 LOXL1 GAS6 LTBP1 FAM171A1 ZNF354C SH3RF3 TMEM263 COL13A1 RP11-621K7.1 RP5-1174J21.1 RP1-179N16.3 RP11-400K9.1 ZNF606 SNCAIP COL6A3 PGM3 RP11-235E17.5 ZFP2 PLAC8L1 RP11-281J9.1 PTGER1 INSYN2B

Transcription factor: ZNF491 (zinc finger protein 491)
